Set: PIP(22:3(10Z,13Z,16Z)/16:2(9Z,12Z))
Species: Homo sapiens
Database: Harmonizome dataset HMDB Metabolites of Enzymes
Link: http://www.hmdb.ca/metabolites/HMDB10024
Set type: metabolite
Association: protein-metabolite associations by manual literature curation
Measurement: association by literature curation

Genes (80):
PLCH2 ATP11B PTEN PLSCR2 ATP9A ACAP1 ATP11C PIGF PTDSS2 PLCE1 ATP8A2 PITPNM1 ATP8B1 PIGN PIGH PIGA PIK3C3 PIK3CB PLCB1 PLCZ1 PITPNB PITPNC1 PLCB3 PIGC CAVIN2
PLCB4 PIGB PLCD4 PIGG PLCXD3 PITPNM3 PIK3CG INPPL1 PIP4P2 PLA1A PIGS PIGT PIGQ TPTE2 PLSCR4 PIGZ PIGU PLSCR5 PLCXD2 ATP8B4 PIGM PIP4P1 PIK3CD PIGY PIGW
PISD PITPNA PTDSS1 PLCD1 PLSCR1 INPP5D ATP11A ASAP1 PLCXD1 ATP10B PLSCR3 PLCD3 ATP8B2 PLEKHA8 PIGV PLTP PIGL ATP10D ATP10A PREX1 PLCG1 PLCB2 PIGX PLCH1 ATP8B3
ATP8A1 PITPNM2 PLCG2 PIK3CA PIGO
